negative regulation of protein localization to nucleolus
Bos taurus, Gene Ontology annotations

Any process that stops, prevents or reduces the frequency, rate or extent of protein localization to nucleolus.

Identifier: GO:1904750
Synonyms: down regulation of protein localisation in nucleolus; down regulation of protein localisation to nucleolus; down regulation of protein localization in nucleolus; down regulation of protein localization to nucleolus; down-regulation of protein localisation in nucleolus; down-regulation of protein localisation to nucleolus
Parent terms: is a negative regulation of protein localization to nucleus; is a regulation of protein localization to nucleolus
Regulates: negatively regulates protein localization to nucleolus
Aspect: biological process
Evidence codes: IEA electronic annotation

Genes annotated directly (1):
- POLR1A (RNA polymerase I subunit A): involved in, IEA
